PLA2G5
Homo sapiens, miEAA, miRTarBase mature

microRNAs (8):
hsa-miR-3916, hsa-miR-922, hsa-miR-192-3p, hsa-miR-6847-5p, hsa-miR-3125, hsa-miR-2467-3p, hsa-miR-6859-5p, hsa-miR-128-3p
